GO term: nuclear pore organization
Species: Xenopus tropicalis
Database: Gene Ontology annotations
Description: A process that is carried out at the cellular level which results in the assembly, arrangement of constituent parts, or disassembly of the nuclear pore.
Identifier: GO:0006999
Synonyms: nuclear pore organisation
Parent terms: is a nucleus organization; is a protein-containing complex organization
Child terms with annotated genes: nuclear pore complex assembly (1)
Aspect: biological process
Evidence codes: IBA biological aspect of ancestor; ISS sequence or structural similarity

Genes annotated directly (1):
- seh1l (SEH1 like nucleoporin): acts upstream of or within, ISS

Genes annotated directly: involved in, IBA (4):
nup54, gin1, ndc1, nup205

Further genes annotated to more specific terms (1):
nup93
